Organism: Danio rerio
Source: ZFIN single-gene phenotypes, by affected structure or process
Aspect: zebrafish anatomy

Genes whose perturbation gives this phenotype (1):
- ncoa3 (nuclear receptor coactivator 3): (bone mineralization process quality) ncoa3<bsl456/bsl456>; hu5910Tg; um14Tg ZDB-PUB-201217-13

Further genes annotated to more specific terms (2):
trmu bmp1a

Phenotype: lagena
Otolith organ comprised of the macula lagena and asteriscus.  The lagena is part of the pars inferior. The lagena functions in the detection of sound.
Identifier: ZFA:0000374
Synonyms: lagenas
Parent terms: is a anatomical entity; is a multi-tissue structure; part of otolith organ; part of pars inferior ear
Child terms with annotated genes: macula lagena (1); asteriscus (1)
